leukotriene-C(4) hydrolase activity
Gallus gallus, Gene Ontology annotations

Catalysis of the reaction leukotriene C(4) + H2O= leukotriene D(4) + L-glutamate.

Identifier: GO:0002951
Parent terms: is a omega peptidase activity
Aspect: molecular function
Evidence codes: IBA biological aspect of ancestor; IEA electronic annotation

Genes annotated directly (1):
- GGT5 (gamma-glutamyltransferase 5): enables, IEA; IBA
